Disease: primary ciliary dyskinesia 30
Species: Xenopus tropicalis
Database: Alliance of Genome Resources disease annotations
Description: A primary ciliary dyskinesia that is characterized by autosomal recessive inheritance with outer dynein arm defect, recurrent upper and lower airway disease, bronchiectasis, nasal blockages, polyps, otitis media, and variable occurence of laterality defects and has material basis in homozygous mutation in the CCDC151 gene on chromosome 19p13.
Identifier: DOID:0110624
Synonyms: CILD30; ODAD3-RELATED CONDITION; primary ciliary dyskinesia 30, with or without situs inversus; primary ciliary dyskinesia 30 without situs inversus
Parent terms: is a primary ciliary dyskinesia
Evidence codes: IEA electronic annotation

Associated genes (1):
- odad3 (outer dynein arm docking complex subunit 3): implicated via orthology, IEA based on ODAD3 (Hsa), Odad3 (Mmu)
